Organism: Mus musculus
Source: Gene Ontology annotations
Aspect: biological process
Evidence codes: IMP mutant phenotype

Genes annotated directly (1):
- Fgf10 (fibroblast growth factor 10): acts upstream of or within, IMP PMID:15800000

GO term: bronchiole morphogenesis
The process in which a bronchiole is generated and organized. A bronchiole is the first airway branch that no longer contains cartilage; it is a branch of the bronchi.
Identifier: GO:0060436
Parent terms: is a tube morphogenesis; part of bronchiole development
